# abnormal protein localization to Mei2 nuclear dot

Organism: Schizosaccharomyces pombe
Source: PomBase single-locus phenotype annotations

A cell phenotype in which the localization of a protein to the Mei2 nuclear dot is abnormal. The Mei2 nuclear dot is a nuclear body that contains Mei2, other proteins, and meiRNA, and forms during meiotic prophase in a fixed position in the horsetail nucleus.

Genes whose perturbation gives this phenotype (1):
- mei3 (meiosis inducing protein Mei3;protein Mei3): mei3delta (deletion, microscopy) PMID:41298081

Further genes annotated to more specific terms (3):
mei2 sme2 iss10

Identifier: FYPO:0002958
Synonyms: abnormal protein localisation to Mei2 nuclear dot
Parent terms: is a abnormal protein localization to nucleus during meiotic prophase I
Child terms with annotated genes: abolished protein localization to Mei2 nuclear dot (2); increased protein localization to Mei2 nuclear dot (1)
